Organism: Homo sapiens
Source: Harmonizome dataset DisGeNET Gene-Disease Associations
Set type: disease
Association: gene-disease associations curated from genetic association studies
Measurement: genetic association by data aggregation from genome-wide association and other genetic association studies

Genes (1121):
MAD1L1, SLC6A2, HSPE1, TAAR6, MRPL33, DNTT, ITPR1, HTR1A, PER2, HTR5A, ANKRD12, PPP1R9A, CREBBP, SRPK2, RIT2, THRA, CCKAR, FBLN1, AKAP6, CFP, SLC52A2, CHRNA6, ADRA2C, UBC, TRPV6,
HTR3B, AKAP10, NDUFV1, PROKR2, JMJD1C, ADRB2, CDC25B, YWHAZ, SLC1A1, RPL29, DORIP1, S1PR1, RIPK2, NFIX, ASIC2, NGFR, VEGFA, SSBP2, CHRM2, HSPA5, GPRC5D, GIGYF1, ZMYM3, MRC1, MCPH1,
AVPR1B, HDAC9, STK4, SNED1, MAOB, PGAM1, ITIH4, NR3C2, GRIN2B, GRB2, PLA2G1B, TLR5, SSTR5, NFE2L2, ZNF804A, MAPK3, CEBPZ, DNMT3B, TERF2IP, EIF4EBP1, TLCD4-RWDD3, NISCH, SLC14A2, CACNA1D, DDC,
SNX7, P2RX2, HIP1R, HLA-DRB4, NPAS3, PDE10A, SLC6A13, PSD, PDYN, G6PD, STAR, GRIN2A, AMPH, NRN1, KLHL23, CHRM3, ST8SIA2, SLC25A6, DCLK1, GTF2A1, RERE, ADAMTS16, LRRC7, HSPD1, MC5R,
MAGI1, SH2B1, GRK2, SLC6A4, GABRA6, KIF22, MTNR1B, GP1BB, CUX1, ATP2A2, ARHGEF5, WASF1, GLYAT, UTS2R, ACADS, CACNB3, MCHR1, NAPG, DBH, CCDC102B, PSMG1, TMEM132C, TOM1, ST3GAL3, TLL2,
CUBN, OPN5, RIDA, EGFR, SOS1, TSPAN8, TPO, SHOX2, MTHFR, SND1, IGFBP2, PROM1, NFATC3, TG, CNTN5, KSR2, PTGDS, HTR2A, BPIFA2, NR4A3, PARP9, RASIP1, ZNF577, ACACA, RBM45,
IDH2, BAG1, PRODH, USP46, MARCKS, TMPRSS5, ADCY3, CFAP57, CAV2, DGKB, PTGS2, FLI1, PMCH, ATF4, CRY2, ACE, RPRD2, FBXO32, RASAL2, SART3, BRAP, CACNG5, VRK2, TLR1, MFGE8,
ROR1, ZCCHC2, SFRP1, MYO1H, MTA2, NPTX1, FZD7, HOMER1, HSPG2, VGF, RORB, GPR151, SLC5A3, RPN2, GPR78, PTOV1, GATA3, ATF7IP, PACS1, FUT3, SCN8A, ANKS1B, CHRNB3, AKT2, GRIK3,
RELN, IDH3A, GHRH, TOP6BL, GABRA5, TRPM2, MAU2, DNAJB1, DIO2, FTO, HMGXB4, RCBTB1, MMP2, ST3GAL1, LAMC2, TLE4, DAO, ITSN2, TPTEP2-CSNK1E, RAC1, TLR4, TPSG1, PPP1R1B, TPH2, DDN,
PPP1R2C, IL4, CEACAM5, CREB1, HTR3A, ATP6V1E2, NTRK1, RASSF7, POMC, SLC35F4, GOLGA6A, DSCAM, SLIT1, ESR1, CALB1, GRIK5, GNL3, TPI1, ITGA9, GRIA2, CTNNB1, RORA, RAPGEF5, EVC, NEK4,
CHL1, CNNM2, EGR2, PRKCZ, LHX5, UCP2, POU3F1, PCDH17, GSS, RREB1, LDHA, PDE9A, DNMT3A, FAM177A1, PACC1, IL2RB, THSD7A, DAOA, ADH1B, CABLES1, TCF7L2, NTRK2, ENDOU, SOD1, NCOR2,
ADAM17, ITPR3, CDH23, PDE11A, CD47, IGF1, KCNQ3, PCDH12, BCHE, BICC1, CREM, MT-ND4, DAZAP1, HLA-DRB1, MAP2, ATP1A3, CSRP1, TYR, GLO1, NUMB, LPAR3, HINT1, INPP1, ERBB2, MRGPRX4,
ARHGEF10L, ADARB1, OBP2A, LHFPL3, LAMP3, KCNN3, SGCG, RFX4, GFAP, SLC18A2, P2RY2, ACTA2, CLOCK, DOCK9, AKR1C3, PRSS35, DPYSL2, ACTL7A, NRG1, KRIT1, GABRA1, BAG3, BCL2, GFRA2, ANG,
CAMKMT, CHRNA7, NCAN, CCK, CALM1, KLK15, ZFPM2, CTSF, APP, OTX2, EPHB2, PRNP, DLG4, GPRC5C, HAVCR1, IMPACT, TERT, GDF10, ASCC1, GAD2, VAMP3, GSTM1, OAS3, TSHR, CEP85L,
NDUFV2, DTWD1, GAL, PBRM1, CDH17, FOXP2, SFTA2, SMS, CSNK1E, STAT5B, RACK1, ASTN1, CNTN6, EBI3, ABCG1, DGKH, RGS4, FGFR1, SNU13, ACSL4, ABCA13, MAGI2, GRIA1, RAB40B, S100A10,
NFKB1, CBS, IL18R1, DOK5, DCBLD1, SLC25A4, ACO2, PLCG1, UHMK1, RPS6KA2, FAT1, CUX2, TMTC1, CDSN, RPGRIP1L, FADS1, MTR, DLX4, PTPN5, PCDHA1, MAOA, SYNJ1, DUSP6, PI4K2B, TPH1,
ARHGEF15, COMMD10, ADCYAP1, PIK3CA, MMP16, RARA, RASGRP1, GSTT1, TRANK1, ACTB, ZBTB20, RARRES2, CINP, PPARG, GABRB1, TSHZ1, TGFB2, CRHBP, PDE2A, DPYS, HLA-DRA, FLAD1, MXD1, MDGA1, NPAS2,
EHMT1, SST, TRIM42, REG1A, PKP4, PON1, CD36, PALS2, MYO5B, GAP43, SLC39A3, CGNL1, IFT27, GRM1, HLA-DMB, AFG1L, STX2, TSBP1, CSMD2, DBN1, RIMS1, CRH, FZD4, GRIK4, MMP10,
THOP1, NR1D1, EGR3, MTHFD1, NEFL, HTR1B, SCN11A, SOCS5, FABP7, ITGB4, KDM3B, EPO, HPGDS, BRD1, CAP2, MMP9, FGF9, GABRA3, CACNA1A, PPP3CC, NOS1, EGR4, TAF15, HTR6, PPM1K,
LBX1, RASGRF2, P2RX7, CTLA4, COX5A, ADCY9, PRKCI, SRRT, TNFSF10, HTR2C, IFNA13, DRD3, TNF, PTGS1, PLXNA2, SLC17A6, AHI1, OR10A4, GPX3, FNDC3A, TENM4, P2RX6, PSPN, CRHR2, SS18L1,
UQCC5, GOT2, CHDH, C11orf21, BMAL1, CHRFAM7A, TGFB1, ADD3, NANOS3, SDHC, ITGAM, MEN1, CAV1, NEK7, KCTD7, HIF1A, LMAN2L, MTRR, TBC1D22A, NRGN, MRGPRX1, APOD, COL2A1, PNPLA3, GRM3,
DEFB1, HLA-G, PLB1, PFKL, SMPD1, IGSF9B, BDNF, CLEC10A, RFESD, CNR1, AKT1, F2R, CRHR1, NTF3, AS3MT, KAT5, PDLIM4, DHH, GRIA3, ATP1A2, FSTL5, CHI3L1, SERPINF1, GABRB3, NRTN,
DKK4, ARHGAP8, ZNF615, NR1I2, ERVW-1, SAFB, FEZ1, PPP2R2C, CNR2, PLCB4, FA2H, GSTZ1, TSNAX, FAAH, HLA-C, MCHR2, GRIN1, LMO7, SEPTIN11, RTN4, DRD2, ACO1, SEZ6L, PHF7, PIK3C3,
GNAL, HPN, DOCK4, CKAP2L, ERBB4, FKBP5, P2RX5, TSPO, HBA1, DGCR2, USP8, FER1L6, IL1A, HDAC5, TLR6, ENDOV, SPTLC1, NR3C1, CCL2, SP4, NT5C2, STARD9, GRIK1, PCDH15, GNB3,
P2RX3, HLA-E, NUFIP2, NOS3, SDCCAG8, BMAL2, ANKK1, CALM3, PDLIM7, LMLN, RRM2B, INS, RASGRF1, DEPTOR, TUG1, VTN, SOCS1, ZNF592, CASZ1, MC2R, SPR, NDUFS1, MRGPRX3, MLLT3, STAB1,
KL, DBNL, PAWR, PLA2G6, DIXDC1, MIXL1, VIPR2, BHLHE40, RNF41, MACROD1, PGAP3, DLX1, COMT, KCNMB2, UFD1, HMGB1, TWIST2, ASCC2, ERBB3, GLT8D1, NTF4, SPCS1, GPRIN2, ADCYAP1R1, F9,
SRD5A1, CSF2, SORCS2, LMX1A, GRIP1, BCR, MST1, NOTCH4, SYP, MBL2, GRIN3A, REN, HSP90B1, LGR6, CHMP1B, PSEN2, GADL1, ULK4, SREBF2, NRXN1, CACNA1C, GSK3A, CSMD1, FKBP1A, CISH,
SLC1A4, RAPSN, ABO, PC, OXTR, NCS1, APOB, PDE3B, NRXN3, MRPS33, HLA-A, TLCD4, JADE2, IL1RN, EGR1, TSHB, OPN4, CPNE8, ABCB1, HSPA4, TLR2, MICU1, SIGMAR1, GRTP1, SLC18A1,
TAGLN, VIP, CSNK1D, NRG3, PTPA, GSDME, CAMP, MCTP1, RPS23, HTR7, TMPRSS13, NEFM, DRD1, PCLO, BID, DLG2, DPP10, C9orf72, NRAS, GABRG1, PTPRG, HLF, PPARD, ARID3B, TDO2,
DRD5, TMSB10, WDR12, APOE, NLGN1, FAS, PIP4K2A, SLITRK2, NOS1AP, AMPD3, GABRB2, ADM, IFNA1, PFKFB3, RBKS, CDS1, GRAMD1B, P2RX1, NDST3, IL18, TP53, WFS1, NCAM1, SHC4, MUCL3,
TCF4, LRRC57, TBX1, GDF15, ATP1A1, NPL, GRM7, GABRP, YWHAH, BPI, IFNG, TNFSF12-TNFSF13, REM1, COPE, STXBP3, CAMKK2, PTS, PCNT, DNMT1, CCDC170, HIRA, TRPC4AP, VWA8, SHANK3, IL6,
TRPC7, DCTN5, NFIA, GC, LRP2, VAPA, CXCL8, CYTH4, SPG11, PDE4B, MINDY2, SOD2, AKR1C4, GAD1, UTS2, CACNG2, APOA1, CBLIF, AVP, GABRR1, IDH1, CXCR4, BCL9, KCNQ2, POGLUT2,
MT-CO2, NHS, CLCN4, SLC1A6, SLC4A10, ZNF493, NEDD4, ALDH2, GNB1L, ZNF93, SLC17A7, GRN, SLC22A16, NLRP3, PAH, HPSE, RBM3, VDR, COX8A, PROK2, TAC1, PARP10, PLA2G2A, CARF, SEC24C,
NFKB2, CDH13, PPID, GPRC6A, RXRG, LARS2, IDH3B, ADCY8, POLG2, HSPA14, SYNGR1, SLC12A6, MUSK, IMPA2, IMPA1, NOS2, PGC, CD14, MCF2L, CAMK2A, ZCCHC7, MT-CO1, PMEL, NTNG2, LEP,
IL17C, KIF15, FYN, TTLL6, PLCXD3, ETV5, PSPH, CNTNAP2, SIRT1, CALCA, EXOSC6, WHRN, CADM2, ETNPPL, P2RY1, DNAH8, PRPF6, TRPC3, NTNG1, SVEP1, MAPT, GRM5, ATP1B3, KLK8, IL1B,
ST13, FGFR2, ARHGEF10, IPO8, SMUG1, FAM178B, BIVM, PPIE, ADORA1, FADS2, LRRC4C, HTR4, PENK, ACP1, BDKRB2, GLP1R, HDGFL3, PREP, CALR, ATF5, ATP2B2, CPLX1, PLA2G10, NDUFA6, SYN2,
PIP4K2C, NOD2, PDE4A, RBMS3, SEC11A, PRKAR1A, VAMP7, STAT5A, GSK3B, OPN1SW, HTR1E, GRIK2, KMO, GRID1, KAT6B, CALM2, RNLS, ARHGEF7, SLC25A26, BFAR, RABGEF1, SYNE1, DRP2, TCF3, HCAR2,
PLCB1, SORL1, ADRA1A, OTUD7A, CACNB2, CRMP1, FOXO3, CRY1, TPX2, ADGRL3, FBXL3, ME2, ADIPOQ, ESR2, SLC1A3, TBC1D9, CPOX, ARTN, PPP3CB, SESTD1, AMD1, ADCY1, CTNND2, NOTCH3, SP8,
MAPK8IP3, HSPA1L, KANK4, TIMELESS, HCAR3, GABRR2, ARRB2, MAGEE1, HAMP, BHLHE41, TUBA8, CDAN1, MBD5, PDLIM5, SEMA6A, HHIP, NGF, ZNF365, PLA2G4A, STT3A, CCR5, NPIPB7, CDH7, ISL1, GCH1,
GRIA4, MLC1, COL9A3, DTNBP1, MTERF4, FGF17, CPLX2, HTR1F, TWNK, MKLN1, TNFSF12, POR, POLG, NQO1, ALAS1, INSRR, SHANK2, RTN3, CARTPT, BMS1, PLEKHO1, CRP, GPR50, S100A11, CASP8,
SLC1A2, GRK3, TNR, REG3A, MGAT4A, PIK3C2A, SERPINA1, NDUFV3, CACNA1B, CA5A, FXR1, MPPE1, YWHAE, GALC, KLF6, CD40, TGM2, HLA-DMA, SMIM8, NFYC, XBP1, OXER1, MACROD2, KCTD12, BABAM2,
HBA2, CIT, SOSTDC1, PRR5-ARHGAP8, POU3F2, SLC25A17, FMR1, CYP2D6, CHRNA2, PPARGC1A, S100B, SLC6A3, IQCH, SCD, EHHADH, FASTK, NNMT, LTN1, ITIH3, CUL4A, PGP, DLG3, BRCA2, RARB, UXS1,
TACR1, INTS7, MZB1, IL10, FOXP3, AGT, HCRT, P2RX4, CNTN4, ITGB5, PER3, RAP1A, SCN2A, CAT, VAMP2, SYN3, ASTN2, GRM4, MAPK1, MT-ND1, PVALB, DRD4, NDEL1, OPRK1, TAP2,
HRAS, TRIM26, ZDHHC8, NR2E1, MMP3, MSRA, GDNF, SAT1, ITIH1, PARK7, QPCT, NR1H4, PALB2, LITAF, EBNA1BP2, ABCB4, PHETA1, SRSF3, OPRM1, DISC1, TH, DUSP2, STAT1, ZUP1, SNAP25,
MECP2, AGRP, MSMB, CXCR3, RPS6KA3, ASAP2, DDIT3, NR4A2, ZNF740, GPER1, ADCY2, KMT2D, ARVCF, ANK3, ALOX12, GNAZ, FGF20, ASMT, BCL11B, DMTF1, POLR1H

Set: Bipolar Disorder
A major affective disorder marked by severe mood swings (manic or major depressive episodes) and a tendency to remission and recurrence.. A major affective disorder marked by severe mood swings (manic or major depressive episodes) and a tendency to remission and recurrence (MeSH). (Experimental Factor Ontology, EFO_0000289)
Link: https://www.disgenet.org/browser/0/1/0/C0853193
